Set: regulation of cell size
Species: Homo sapiens
Database: Harmonizome dataset GO Biological Process Annotations 2015
Description: Any process that modulates the size of a cell. (Gene Ontology, GO_0008361)
Link: http://amigo.geneontology.org/amigo/term/GO:0008361
Set type: biological process

Genes (33):
- RPTOR (regulatory associated protein of MTOR complex 1)
- ARHGAP5 (Rho GTPase activating protein 5)
- UCN (urocortin)
- ATP2B2 (ATPase plasma membrane Ca2+ transporting 2)
- LAMTOR5 (late endosomal/lysosomal adaptor, MAPK and MTOR activator 5)
- TSC2 (TSC complex subunit 2)
- MTOR (mechanistic target of rapamycin kinase)
- TP73 (tumor protein p73)
- TMEM123 (transmembrane protein 123)
- IQGAP3 (IQ motif containing GTPase activating protein 3)
- XK (X-linked Kx blood group antigen, Kell and VPS13A binding protein)
- E2F4 (E2F transcription factor 4)
- PRR16 (proline rich 16)
- KEL (Kell metallo-endopeptidase (Kell blood group))
- CFL1 (cofilin 1)
- IL7R (interleukin 7 receptor)
- EDN1 (endothelin 1)
- CLN8 (CLN8 transmembrane ER and ERGIC protein)
- CREB1 (cAMP responsive element binding protein 1)
- LAMTOR4 (late endosomal/lysosomal adaptor, MAPK and MTOR activator 4)
- AKT1 (AKT serine/threonine kinase 1)
- AKT1S1 (AKT1 substrate 1)
- PLEK (pleckstrin)
- CAV3 (caveolin 3)
- RARG (retinoic acid receptor gamma)
- HSP90AB1 (heat shock protein 90 alpha family class B member 1)
- PTEN (phosphatase and tensin homolog)
- RET (ret proto-oncogene)
- DEPTOR (DEP domain containing MTOR interacting protein)
- WDTC1 (WD and tetratricopeptide repeats 1)
- TSC1 (TSC complex subunit 1)
- RB1CC1 (RB1 inducible coiled-coil 1)
- CDK4 (cyclin dependent kinase 4)
